LINC01489
Homo sapiens, Enrichr library lncHUB lncRNA Co-Expression

Set type: genes whose expression correlates most with the named gene across public RNA-seq samples
Resource: https://amp.pharm.mssm.edu/lnchub/

Genes (100):
ACSS3, AMFR, ANO10, ARL6, ASB16, ASB8, ATP6AP2, ATP6V0A4, ATP6V0D2, ATP6V1A, ATP6V1B1, ATP6V1G3, AVPR1A, BSND, C12orf60, C3orf18, CA12, CIPC, CKMT2, CLCNKB, CLDN8, CLNK, COQ7, COX7A1, CR1L,
DMRT2, DUSP15, ERP27, ESR1, FBXL17, FGF9, FOXI1, FOXI2, GALNT17, GASK1B, GATA3, GCOM1, GPD1L, GPRC6A, GYG1, HEPACAM2, HSD11B2, INSYN1, ITPR1, KATNAL2, KIF13B, KLHL3, KLK15, KRTAP5-8, LAMB4,
LIN7A, LOC107983987, LRRC14B, MGP, MINDY1, MOB1B, MRPS30, MUC20, MYRIP, MYZAP, NKX6-1, NPTN, ODAD3, OR1L8, OXCT1, PACRG, PKIB, PLA2G4F, PLCG2, PPM1A, PRKAG2, PTGER3, PVALB, RABEP1, RCAN2,
RERG, RTP2, SETMAR, SH3BGRL, SLC19A2, SLC2A4, SLC4A1, SLC4A9, SMIM34, STAP1, SYT17, TBC1D1, TBC1D14, TBC1D9, TCEAL1, TCEAL4, TIPE3, TMEM213, TMEM255A, TMEM38A, TMEM61, TPRG1, TSPAN5, ZCWPW2, ZNF844
